Transcription factor: PAX2 (paired box 2)
Species: Homo sapiens
Database: ChEA3 tissue library, fibroblast
Content: genes co-expressed with the factor in samples of this tissue

Co-expressed genes (300):
DUTP4, IGKV3OR22-2, AC110754.3, RP11-51E20.1, CENPUP2, RP11-558F24.2, AC115115.4, CBX1P5, OR4K5, SLC29A4P1, GOLGA2P6, IRGC, AKR1C8, CST8, RP5-964H19.2, MEP1AP4, PGLYRP2, DMRTB1, RPL23AP22, KLF8P1, KYNUP3, BOD1L2, RPL6P21, SLC25A5P9, EPO,
ABHD17AP6, SBK3, ICOS, HDC, AF165138.7, FCGR3B, PGAM1P11, MPO, RP11-959F10.5, LMX1A, ZNF705D, RTEL1P1, RP11-527L4.9, SFTPC, TECTB, AC140725.8, VWA5B2, LCE1B, PRR9, SPRR2E, AC006987.6, RP11-69H7.2, FAM197Y9, ADAM20P1, RP1-131F15.2,
GPT, RP11-5A19.5, AC092638.2, ENTPD8, RPL37AP1, RPL29P2, GFRA3, RPS6P21, RP11-638L3.4, CACNG3, NUTM2G, ACTG1P16, GOLGA8S, AC013470.8, TMEM238, KLF15, CHRNA4, MTND5P28, SHISA6, ERLIN2, RP11-766F14.2, IL10RA, MNX1, RP1, SPINK13,
NPM2, CRB1, AICDA, OR7E148P, ANKRD20A7P, XIRP2, GAN, KLHDC7B, SSX5, UCN3, RP11-329N22.2, GAD2, CARMIL3, RP5-928E24.4, CDHR2, MAFA, NRBF2P4, GDF7, CDK4P1, SRRM3, FAM181B, LMOD2, SLC12A5, RBMY2FP, CLDN3,
NTNG2, PRR29, IFNL3P1, C17orf107, LRRC63, ADCYAP1R1, PSD4, TSPAN32, ZNF688, ZSWIM5, TMEM163, AC004019.10, RP11-350E12.5, MST1L, CYP4A11, TTLL9, NDE1P2, OR8B5P, CYP3A4, IPO8P1, STAR, PPIAP19, FAM110D, RIPPLY3, USH1C,
RBBP8P1, RPS26P47, TBR1, ADPRHL1, APOA2, ASGR1, LCNL1, FAM135B, EMCN, WSCD2, KRTAP4-16, SH2B2, KCNK10, IRF4, FOXI2, KLRK1, ARK2C, CSPG5, RP11-12A20.7, SLITRK3, CTD-3214H19.4, ADAMTS18, RASA4B, RP1-296G17.3, ADRB1,
SLC38A3, MIR9-1HG, JAKMIP2, CD180, PPP2R2C, ERBB4, SHISA9, SLITRK2, ANKRD34A, NOVA1, AFF2, TRMT9B, ICA1, ATP2B2, CFHR3, CICP27, MOBP, FOXB1, MAS1, ATP8A2, ANO5, CSRP3, GRIA4, CCDC78, RAB3C,
TG, CLEC17A, CCDC170, ZNF285, NDRG2, CTD-2062F14.2, TFCP2L1, RND1, AGBL2, PCBD2, KB-1980E6.2, CH507-42P11.1, PROSER3, HOXD1, PCK1, LILRA5, AC079753.4, SERPINE3, DGAT2, ACKR2, SLC5A5, AP1S3, CNKSR1, RBP7, KNG1,
AFMID, DNAJB5P1, CTU1, POM121L9P, MSX1, CCDC192, TMPRSS11B, PROCA1, GJA1P1, ONECUT2, RP11-252A24.2, SCLY, WBP11P1, AC002429.5, RUNDC3B, FAM174B, UBE3D, FAM180B, DLG2, ETV3, DOK2, TMEM41A, AC074141.3, DCDC2, ADCY5,
BCRP2, PPIAL4G, SKIDA1, TLCD2, HS3ST3B1, SACK1H, FAR2P1, RP11-350G24.2, HMCN2, NPFFR1, PPP1R9A, PCYT1B, ALK, HS3ST4, SPMIP5, HNF1B, SYK, CNGA1, AC069368.3, KRT6C, SHC1P2, KDM3B, AC007040.11, TEDDM1, GARNL3,
IPO5P1, TCEANC, FIS1, PAK5, AC008686.1, PAX6, KCNJ16, RP11-333E13.4, ABCD2, CDH4, OPRK1, PEAK3, SLC16A10, CRX, SYT12, FUT2, DAPK2, TEX2, ALG14, CEACAM5, ABCC13, PPIE, KDM8, ABC7-42418200C9.1, DLX3,
AC004386.4, NOL4, NOVA2, C10orf95, SLC6A20, BEGAIN, CORIN, KHDRBS2, RIMS3, ARMC2, RETREG1, RP11-628J14.1, GSTO2, GALNT13, ALOX12P2, LGI1, IQCN, TNFRSF11A, C6orf132, TNIP3, TMC1, PXYLP1, BPI, SRARP, BCL10
